tRNA-dihydrouridine20a synthase activity
Saccharomyces cerevisiae S288C, Gene Ontology annotations

Catalysis of the reaction: a 5,6-dihydrouracil20a in tRNA + NAD(P) = H+ + a uracil20a in tRNA + NAD(P)H.

Identifier: GO:0102266
Parent terms: is a tRNA dihydrouridine synthase activity
Aspect: molecular function
Evidence codes: IEA electronic annotation; IMP mutant phenotype

Genes annotated directly (1):
- DUS4 (tRNA dihydrouridine synthase): enables, IMP PMID:14970222; IEA
